# swi/snf complex

Organism: Homo sapiens
Source: Harmonizome dataset GO Cellular Component Annotations 2015
Set type: cellular component

A SWI/SNF-type complex that contains nine or more proteins, including both conserved (core) and nonconserved components; the Swi2/Snf2 ATPase is one of the core components. (Gene Ontology, GO_0016514)

Genes (15):
- RB1 (RB transcriptional corepressor 1)
- ARID1A (AT-rich interaction domain 1A)
- SMARCC1 (SWI/SNF related BAF chromatin remodeling complex subunit C1)
- SMARCA2 (SWI/SNF related BAF chromatin remodeling complex subunit ATPase 2)
- SMARCD2 (SWI/SNF related BAF chromatin remodeling complex subunit D2)
- ACTL6A (actin like 6A)
- SMARCD1 (SWI/SNF related BAF chromatin remodeling complex subunit D1)
- SMARCE1 (SWI/SNF related BAF chromatin remodeling complex subunit E1)
- ARID1B (AT-rich interaction domain 1B)
- SMARCD3 (SWI/SNF related BAF chromatin remodeling complex subunit D3)
- ACTL6B (actin like 6B)
- SMARCB1 (SWI/SNF related BAF chromatin remodeling complex subunit B1)
- SMARCA4 (SWI/SNF related BAF chromatin remodeling complex subunit ATPase 4)
- SMARCC2 (SWI/SNF related BAF chromatin remodeling complex subunit C2)
- NCR1 (natural cytotoxicity triggering receptor 1)

Link: http://amigo.geneontology.org/amigo/term/GO:0016514
